Organism: Drosophila melanogaster
Source: FlyBase phenotype annotations (phenotypic class, or the anatomical structure affected)

Genes whose perturbation gives this phenotype (2):
- gsb (gooseberry): gsb<525> PMID:9247329; gsb<01155> PMID:9247329
- Kr (Kruppel): Kr<hs.PS> (ectopic, heat sensitive) PMID:16481472

Phenotype: larval DA2 motor neuron
Larval motor neuron that innervates dorsal acute muscle 2 (muscle 2) via type Ib synapses (Landgraf et al., 1997; Hoang and Chiba, 2001; Meng et al., 2019). It is the third-born U neuron, developing from the third ganglion mother cell that differentiates from neuroblast NB7-1 (Cleary and Doe, 2006; Seroka et al., 2020). It has a monopolar morphology and its dendrites remain ipsilateral (Seroka and Doe, 2019; Meng et al., 2019).
Identifier: FBbt:00001567
Synonyms: MN2-Ib; U3 motor neuron; U3 neuron
Parent terms: is a U neuron; is a type Ib motor neuron; is a larval internal muscle motor neuron
